Organism: Homo sapiens
Source: TFLink, small- and large-scale evidence (part 2 of 4)

Targets, continued:
EDEM1, EDEM2, EDEM3, EDF1, EEA1, EED, EEF1A1, EEF1AKMT2, EEF1AKMT3, EEF1AKMT4, EEF1AKMT4-ECE2, EEF1B2, EEF1D, EEF1E1, EEF1E1-BLOC1S5, EEF2, EEF2K, EEF2KMT, EEFSEC, EEIG1, EEIG2, EEPD1, EFCAB10, EFCAB11, EFCAB12,
EFCAB13, EFCAB14, EFCAB7, EFEMP2, EFHB, EFHC1, EFHD2, EFL1, EFNA1, EFNA3, EFNA4, EFNB1, EFNB3, EFR3B, EFTUD2, EGFL7, EGLN2, EGLN3, EGR1, EGR2, EGR3, EGR4, EHBP1, EHBP1L1, EHD1,
EHD2, EHD4, EHHADH, EHMT1, EHMT2, EI24, EID2, EIF1, EIF1AD, EIF1AX, EIF1B, EIF2A, EIF2AK1, EIF2AK3, EIF2AK4, EIF2B1, EIF2B2, EIF2B3, EIF2B4, EIF2B5, EIF2D, EIF2S1, EIF2S3, EIF3A, EIF3B,
EIF3E, EIF3F, EIF3G, EIF3H, EIF3I, EIF3J, EIF3K, EIF3L, EIF3M, EIF4A1, EIF4A2, EIF4A3, EIF4B, EIF4E, EIF4E2, EIF4EBP2, EIF4EBP3, EIF4ENIF1, EIF4G1, EIF4G2, EIF4G3, EIF4H, EIF5, EIF5A, EIF5A2,
EIF5B, EIF6, EIPR1, ELAC1, ELAC2, ELAPOR1, ELAPOR2, ELAVL1, ELF1, ELF2, ELF3, ELFN1, ELK1, ELK3, ELK4, ELL, ELL2, ELL3, ELMO1, ELMO2, ELMOD2, ELN, ELOA, ELOB, ELOC,
ELOF1, ELOVL1, ELOVL2, ELOVL3, ELOVL5, ELOVL6, ELOVL7, ELP1, ELP2, ELP3, ELP4, ELP5, ELP6, EMC1, EMC2, EMC3, EMC4, EMC6, EMC7, EMC8, EMC9, EMD, EME1, EME2, EMG1,
EMID1, EMILIN2, EML1, EML2, EML3, EML4, EML6, EMP2, EMSY, EMX1, ENAH, ENC1, ENDOD1, ENDOG, ENDOV, ENGASE, ENHO, ENKD1, ENKUR, ENO1, ENO2, ENO3, ENOPH1, ENOSF1, ENOX2,
ENPP1, ENPP3, ENSA, ENTPD2, ENTPD4, ENTPD5, ENTPD6, ENTPD7, ENTPD8, ENTR1, ENTREP3, ENY2, EOGT, EOLA1, EOLA2, EP300, EP400, EP400P1, EPAS1, EPB41, EPB41L1, EPB41L2, EPB41L4B, EPC1, EPC2,
EPCAM, EPG5, EPHA1, EPHA2, EPHA3, EPHB4, EPHX1, EPHX2, EPM2A, EPM2AIP1, EPN1, EPN2, EPO, EPOR, EPPK1, EPRS1, EPS15, EPS15L1, EPS8, EPS8L1, EPS8L2, EPS8L3, ERAL1, ERAP1, ERBB2,
ERBB3, ERBIN, ERC1, ERCC1, ERCC2, ERCC3, ERCC4, ERCC5, ERCC6, ERCC6L, ERCC6L2, ERCC8, ERF, ERFE, ERG28, ERGIC1, ERGIC2, ERGIC3, ERH, ERI1, ERI2, ERI3, ERICH1, ERICH6, ERLEC1,
ERLIN1, ERLIN2, ERLN, ERMARD, ERMP1, ERN1, ERN2, ERO1A, ERO1B, ERP29, ERP44, ERRFI1, ERV3-1, ERVK3-1, ESAM, ESCO1, ESCO2, ESD, ESF1, ESPL1, ESPN, ESPNL, ESR2, ESRP2, ESRRA,
ESYT1, ESYT3, ETAA1, ETF1, ETFA, ETFB, ETFBKMT, ETFDH, ETFRF1, ETHE1, ETNK1, ETNK2, ETS2, ETV2, ETV3, ETV4, ETV5, ETV6, EVA1A, EVA1B, EVI5, EVI5L, EVL, EWSR1, EXD1,
EXD2, EXD3, EXO1, EXO5, EXOC1, EXOC2, EXOC3, EXOC3L1, EXOC3L2, EXOC3L4, EXOC4, EXOC5, EXOC6, EXOC6B, EXOC7, EXOC8, EXOG, EXOSC1, EXOSC10, EXOSC2, EXOSC3, EXOSC4, EXOSC5, EXOSC6, EXOSC7,
EXOSC8, EXOSC9, EXPH5, EXT1, EXT2, EXTL2, EXTL3, EYA3, EYS, EZH1, EZH2, EZR, F10, F11, F12, F2, F2RL1, F3, F5, F7, F8, FA2H, FAABTP, FAAH, FAAP100,
FAAP20, FAAP24, FABP1, FABP3, FADD, FADS1, FADS2, FADS3, FAF1, FAH, FAHD1, FAHD2A, FAM107B, FAM110A, FAM110C, FAM114A2, FAM117A, FAM117B, FAM120AOS, FAM120B, FAM131A, FAM133B, FAM135A, FAM135B, FAM13A,
FAM13B, FAM13C, FAM151B, FAM156A, FAM161A, FAM161B, FAM162A, FAM168A, FAM168B, FAM169A, FAM171A1, FAM171A2, FAM174A, FAM174C, FAM177A1, FAM182B, FAM185A, FAM186A, FAM187A, FAM193A, FAM193B, FAM199X, FAM204A, FAM20A, FAM20B,
FAM20C, FAM216A, FAM219A, FAM219B, FAM220A, FAM221B, FAM222A, FAM222B, FAM227A, FAM227B, FAM228B, FAM229B, FAM234A, FAM234B, FAM237A, FAM241A, FAM241B, FAM24B, FAM32A, FAM3A, FAM3B, FAM3C, FAM43A, FAM47E, FAM50A,
FAM53A, FAM53B, FAM53C, FAM76A, FAM76B, FAM78A, FAM81A, FAM81B, FAM86B1, FAM86B2, FAM86C1P, FAM89A, FAM89B, FAM8A1, FAM91A1, FAN1, FANCA, FANCB, FANCC, FANCD2, FANCE, FANCG, FANCI, FANCL, FANCM,
FANK1, FARP1, FARP2, FARS2, FARSA, FARSB, FASN, FASTK, FASTKD1, FASTKD2, FASTKD3, FASTKD4, FASTKD5, FAT1, FAT3, FAU, FAXDC2, FBF1, FBH1, FBL, FBLIM1, FBLL1, FBLN1, FBLN7, FBN3,
FBRS, FBRSL1, FBXL12, FBXL13, FBXL14, FBXL15, FBXL16, FBXL17, FBXL18, FBXL19, FBXL2, FBXL20, FBXL22, FBXL3, FBXL4, FBXL5, FBXL6, FBXL8, FBXL9P, FBXO10, FBXO11, FBXO15, FBXO16, FBXO17, FBXO2,
FBXO21, FBXO22, FBXO24, FBXO25, FBXO28, FBXO3, FBXO30, FBXO31, FBXO32, FBXO34, FBXO36, FBXO38, FBXO4, FBXO42, FBXO43, FBXO44, FBXO45, FBXO46, FBXO48, FBXO5, FBXO6, FBXO8, FBXO9, FBXW11, FBXW2,
FBXW4, FBXW5, FBXW7, FBXW8, FBXW9, FCF1, FCGR2A, FCGRT, FCHO1, FCHO2, FCHSD1, FCHSD2, FCMR, FCRLA, FCSK, FDFT1, FDPS, FDX1, FDX2, FDXACB1, FDXR, FECH, FEM1A, FEM1B, FEM1C,
FEN1, FER, FERMT1, FERMT2, FERMT3, FERRY3, FES, FEZ2, FGA, FGD3, FGD4, FGF1, FGF14, FGF18, FGF20, FGF22, FGF8, FGF9, FGFBP3, FGFR1, FGFR1OP2, FGFR2, FGFR3, FGFR4, FGFRL1,
FGG, FGGY, FGL1, FH, FHAD1, FHIP1A, FHIP1B, FHIP2A, FHIP2B, FHIT, FHL2, FHL3, FHOD1, FICD, FIG4, FIGN, FIGNL1, FILIP1L, FIP1L1, FIRRM, FIS1, FITM1, FITM2, FIZ1, FKBP10,
FKBP14, FKBP15, FKBP1A, FKBP1B, FKBP2, FKBP3, FKBP4, FKBP5, FKBP7, FKBP8, FKBP9, FKBPL, FKRP, FKSG59, FKTN, FLACC1, FLAD1, FLCN, FLII, FLNA, FLNB, FLOT1, FLOT2, FLRT3, FLT3LG,
FLVCR1, FLVCR2, FLYWCH1, FLYWCH2, FMC1, FMN1, FMNL2, FMNL3, FMO4, FMO5, FMR1, FN1, FN3K, FN3KRP, FNBP1L, FNBP4, FNDC3A, FNDC3B, FNIP1, FNIP2, FNTA, FNTB, FOS, FOSB, FOSL1,
FOSL2, FOXA1, FOXA2, FOXA3, FOXC1, FOXD1, FOXJ1, FOXJ2, FOXJ3, FOXK1, FOXK2, FOXM1, FOXN2, FOXN3, FOXN4, FOXO1, FOXO3, FOXO4, FOXO6, FOXP1, FOXP4, FOXQ1, FOXRED1, FOXRED2, FPGS,
FPGT, FPR1, FRA10AC1, FRAS1, FRAT1, FRAT2, FRG1, FRK, FRMD3, FRMD4B, FRMD6, FRMD8, FRMPD1, FRRS1, FRRS1L, FRS2, FRS3, FRY, FRYL, FRZB, FSAF1, FSCN1, FSCN2, FSD1, FSD1L,
FSIP1, FSIP2, FST, FSTL3, FTCD, FTCDNL1, FTH1, FTL, FTO, FTSJ1, FTSJ3, FUBP3, FUCA1, FUCA2, FUNDC2, FUOM, FUS, FUT2, FUT4, FUT5, FUT6, FUT8, FUZ, FXN, FXR1,
FXR2, FXYD2, FXYD5, FYB2, FYCO1, FYN, FYRD1, FYTTD1, FZD1, FZD3, FZD4, FZD5, FZD6, FZD9, FZR1, G2E3, G3BP1, G3BP2, G6PC1, G6PC3, G6PD, GAA, GAB1, GAB2, GABARAP,
GABARAPL1, GABARAPL2, GABBR1, GABPA, GABPB1, GABRE, GAD1, GADD45A, GADD45B, GADD45GIP1, GAK, GAL3ST1, GALE, GALK1, GALK2, GALM, GALNS, GALNT1, GALNT10, GALNT11, GALNT12, GALNT2, GALNT4, GALT, GAMT,
GAN, GANAB, GANC, GAPDH, GAPVD1, GAR1, GARNL3, GARRE1, GARS1, GART, GAS2, GAS2L1, GAS2L3, GAS7, GASK1B, GATA2, GATA4, GATA5, GATA6, GATAD1, GATAD2A, GATAD2B, GATB, GATC, GATD3,
GATD3B, GATM, GBA1, GBA2, GBF1, GBP2, GBP3, GBX1, GBX2, GCA, GCAT, GCC1, GCC2, GCDH, GCFC2, GCGR, GCH1, GCHFR, GCKR, GCLC, GCLM, GCN1, GCNT1, GCNT2, GCNT3,
GCSH, GDAP1, GDAP1L1, GDAP2, GDE1, GDF11, GDF15, GDF5, GDF9, GDI1, GDNF, GDPD1, GDPD3, GDPD5, GDPGP1, GEMIN2, GEMIN4, GEMIN5, GEMIN6, GEMIN7, GEMIN8, GEN1, GET1, GET3, GET4,
GFAP, GFER, GFI1, GFI1B, GFM1, GFM2, GFOD1, GFOD2, GFPT1, GFUS, GGA1, GGA2, GGA3, GGACT, GGCT, GGCX, GGH, GGN, GGNBP2, GGPS1, GGT1, GGT5, GGT6, GGT7, GHDC,
GHITM, GHR, GHRL, GID4, GID8, GIGYF2, GIN1, GINM1, GINS1, GINS2, GINS3, GINS4, GIPC1, GIPC2, GIPR, GIT1, GIT2, GJB1, GJC1, GJC2, GK, GK5, GKAP1, GLA, GLB1,
GLB1L, GLCCI1, GLCE, GLDC, GLE1, GLG1, GLI4, GLIPR2, GLIS2, GLMN, GLMP, GLO1, GLOD4, GLOD5, GLRA1, GLRX, GLRX2, GLRX3, GLRX5, GLS, GLS2, GLT8D2, GLTP, GLTPD2, GLUD1,
GLUL, GLYATL1, GLYCTK, GLYR1, GM2A, GMCL1, GMDS, GMEB1, GMEB2, GMFB, GMFG, GMNN, GMPPA, GMPPB, GMPS, GNA11, GNA12, GNA13, GNAI2, GNAI3, GNAL, GNAQ, GNAS, GNAT1, GNAZ,
GNB1, GNB1L, GNB2, GNB4, GNB5, GNE, GNG4, GNG5, GNG7, GNL1, GNL2, GNL3, GNL3L, GNMT, GNPAT, GNPDA1, GNPDA2, GNPNAT1, GNPTAB, GNPTG, GNS, GOLGA1, GOLGA2, GOLGA3, GOLGA4,
GOLGA5, GOLGA7, GOLGA7B, GOLGA8A, GOLGA8B, GOLGB1, GOLIM4, GOLM2, GOLPH3, GOLPH3L, GOLT1A, GOLT1B, GON4L, GON7, GORAB, GORASP1, GORASP2, GOSR1, GOSR2, GOT1, GOT2, GPAA1, GPALPP1, GPAM, GPANK1,
GPAT3, GPAT4, GPATCH11, GPATCH2, GPATCH2L, GPATCH3, GPATCH4, GPATCH8, GPBP1, GPBP1L1, GPC1, GPC3, GPC6, GPCPD1, GPD1, GPD1L, GPER1, GPHA2, GPHN, GPHRA, GPHRB, GPI, GPKOW, GPLD1, GPN1,
GPN2, GPN3, GPNMB, GPR107, GPR108, GPR137, GPR137B, GPR137C, GPR143, GPR146, GPR153, GPR156, GPR157, GPR158, GPR160, GPR162, GPR17, GPR19, GPR21, GPR3, GPR35, GPR37L1, GPR39, GPR6, GPR61,
GPR63, GPRC5B, GPRC5C, GPS1, GPS2, GPSM1, GPSM2, GPSM3, GPT, GPT2, GPX1, GPX2, GPX3, GPX4, GRAMD1A, GRAMD2B, GRAMD4, GRB2, GRB7, GREB1, GRHL1, GRHPR, GRIA2, GRIFIN, GRIK4,
GRIN1, GRIN3B, GRINA, GRIPAP1, GRK1, GRK2, GRK4, GRK6, GRM1, GRM2, GRN, GRP, GRPEL1, GRPEL2, GRSF1, GRTP1, GRWD1, GSAP, GSDMA, GSDMD, GSE1, GSK3A, GSKIP, GSN, GSPT1,
GSR, GSS, GSTA4, GSTCD, GSTK1, GSTM2, GSTM3, GSTM4, GSTO1, GSTZ1, GSX1, GTF2A1, GTF2A2, GTF2B, GTF2E1, GTF2E2, GTF2F1, GTF2F2, GTF2H1, GTF2H2C, GTF2H3, GTF2H4, GTF2H5, GTF2I, GTF3A,
GTF3C1, GTF3C2, GTF3C3, GTF3C4, GTF3C5, GTF3C6, GTPBP1, GTPBP10, GTPBP2, GTPBP3, GTPBP4, GTPBP6, GTPBP8, GTSE1, GUCA2A, GUCA2B, GUCD1, GUCY1A2, GUF1, GUK1, GUSB, GVQW3, GXYLT1, GXYLT2, GYG1,
GYG2, GYS1, GZF1, H1-10, H1-2, H1-4, H1-5, H2AC11, H2AC12, H2AC20, H2AC21, H2AC4, H2AC6, H2AC7, H2AJ, H2AX, H2AZ1, H2BC11, H2BC12, H2BC13, H2BC14, H2BC15, H2BC17, H2BC18, H2BC21,
H2BC4, H2BC5, H2BC9, H3-3A, H3C1, H3C15, H4C1, H6PD, HAAO, HABP4, HACD1, HACD2, HACD3, HACE1, HACL1, HACL2, HADH, HADHA, HADHB, HAGH, HAGHL, HAL, HAMP, HAPSTR1, HARBI1,
HARS1, HARS2, HASPIN, HAT1, HAUS1, HAUS2, HAUS3, HAUS4, HAUS5, HAUS6, HAUS7, HAUS8, HAVCR1, HAVCR2, HAX1, HBEGF, HBP1, HBS1L, HCAR2, HCAR3, HCCS, HCFC1, HCFC1R1, HCFC2, HCN3,
HCRTR1, HCST, HDAC1, HDAC10, HDAC11, HDAC2, HDAC3, HDAC4, HDAC5, HDAC6, HDAC7, HDAC8, HDDC3, HDGF, HDHD2, HDHD3, HDIP1, HDLBP, HEATR1, HEATR3, HEATR4, HEATR5A, HEATR5B, HEATR6, HEBP1,
HEBP2, HECA, HECTD1, HECTD3, HECTD4, HEG1, HELB, HELLS, HELQ, HELZ, HEMK1, HEMK2, HERC1, HERC3, HERC4, HERC5, HERPUD1, HERPUD2, HES1, HES4, HES6, HEXA, HEXB, HEXD, HEXIM1,
HEXIM2, HEY1, HEY2, HEYL, HFE, HGD, HGFAC, HGH1, HGS, HHAT, HHATL, HHEX, HIBADH, HIBCH, HIC1, HIC2, HID1, HIF1A, HIF1AN, HIGD1A, HIGD2A, HIGD2B, HIKESHI, HILPDA, HINFP,
HINT1, HINT2, HINT3, HIP1, HIP1R, HIPK1, HIPK2, HIRA, HIRIP3, HIVEP1, HIVEP2, HJURP, HJV, HK1, HK2, HLA-A, HLA-C, HLA-DMA, HLA-F, HLCS, HLF, HM13, HMBOX1, HMBS, HMCES,
HMCN2, HMG20B, HMGA1, HMGA2, HMGB1, HMGB2, HMGB3, HMGCL, HMGCR, HMGCS1, HMGN1, HMGN2, HMGN3, HMGN4, HMGN5, HMGXB3, HMGXB4, HMMR, HMOX1, HMOX2, HMX2, HNF1A, HNF4A, HNF4G, HNMT,
HNRNPA0, HNRNPA1, HNRNPA2B1, HNRNPA3, HNRNPAB, HNRNPC, HNRNPD, HNRNPDL, HNRNPF, HNRNPH1, HNRNPH2, HNRNPH3, HNRNPK, HNRNPL, HNRNPLL, HNRNPM, HNRNPR, HNRNPU, HNRNPUL1, HNRNPUL2, HNRNPUL2-BSCL2, HOATZ, HOGA1, HOMER1, HOMER2,
HOMEZ, HOOK1, HOOK2, HOOK3, HOXA13, HOXA4, HOXA5, HOXA6, HOXC10, HOXC6, HOXC9, HP, HP1BP3, HPCAL1, HPD, HPF1, HPN, HPR, HPRT1, HPS1, HPS3, HPS4, HPS5, HPS6, HPX,
HRAS, HRC, HRCT1, HRG, HRH3, HRK, HROB, HS1BP3, HS2ST1, HS3ST2, HS3ST3B1, HS3ST5, HS6ST1, HSBP1, HSBP1L1, HSCB, HSD11B1L, HSD11B2, HSD17B10, HSD17B11, HSD17B12, HSD17B14, HSD17B2, HSD17B4, HSD17B6,
HSD17B7, HSD17B8, HSD3B7, HSDL1, HSDL2, HSF1, HSF2, HSF2BP, HSF4, HSP90AA1, HSP90AB1, HSP90B1, HSPA12A, HSPA13, HSPA14, HSPA1A, HSPA1B, HSPA1L, HSPA2, HSPA4, HSPA4L, HSPA5, HSPA8, HSPA9, HSPB1,
HSPB6, HSPB9, HSPBAP1, HSPBP1, HSPE1, HSPG2, HSPH1, HTATIP2, HTD2, HTR1A, HTR5A, HTRA2, HTT, HUS1, HUWE1, HVCN1, HYAL1, HYAL2, HYAL3, HYAL4, HYCC1, HYCC2, HYDIN, HYKK, HYOU1,
HYPK, IAH1, IARS1, IARS2, IBA57, IBTK, ICA1L, ICAM1, ICAM2, ICAM3, ICAM5, ICE1, ICE2, ICMT, ID1, ID2, ID3, IDE, IDH1, IDH2, IDH3A, IDH3B, IDH3G, IDI1, IDNK,
IDS, IDUA, IER2, IER3, IER3IP1, IER5, IER5L, IFFO1, IFFO2, IFI27L1, IFI35, IFI6, IFIH1, IFIT1, IFIT2, IFIT3, IFIT5, IFITM2, IFITM3, IFNGR1, IFNGR2, IFNLR1, IFRD1, IFT122, IFT140,
IFT172, IFT20, IFT22, IFT25, IFT38, IFT46, IFT52, IFT54, IFT56, IFT57, IFT70B, IFT74, IFT80, IFT81, IFT88, IFTAP, IGDCC3, IGDCC4, IGF1R, IGF2, IGF2BP1, IGF2BP2, IGF2BP3, IGF2R, IGFALS,
IGFBP1, IGFBP4, IGFBP6, IGFLR1, IGHMBP2, IGLV1-47, IGLV1-51, IGLV6-57, IGSF23, IGSF3, IGSF8, IGSF9, IK, IKBIP, IKBKB, IKBKE, IKBKG, IKZF2, IKZF3, IKZF4, IKZF5, IL10RB, IL11RA, IL13RA1, IL17RA,
IL17RB, IL17RC, IL17RE, IL17REL, IL18R1, IL1B, IL1R1, IL1RN, IL23A, IL27, IL32, IL34, IL40, IL4I1, IL4R, IL5, IL5RA, IL6, IL6R, IL6ST, IL7, ILF2, ILF3, ILK, ILKAP,
ILRUN, IMMP1L, IMMP2L, IMMT, IMP3, IMP4, IMPA1, IMPA2, IMPACT, IMPDH1, IMPDH2, IMPG1, INAFM1, INAVA, INCA1, INCENP, INF2, ING1, ING2, ING3, ING4, ING5, INHBC, INHBE, INIP,
INKA1, INKA2, INO80, INO80B, INO80B-WBP1, INO80C, INO80D, INO80E, INPP1, INPP4A, INPP5A, INPP5B, INPP5D, INPP5F, INPP5K, INPPL1, INSIG2, INSR, INSYN1, INTS1, INTS10, INTS11, INTS12, INTS13, INTS14,
INTS15, INTS2, INTS3, INTS4, INTS5, INTS6, INTS7, INTS9, INTU, INVS, IP6K1, IP6K2, IP6K3, IPMK, IPO11, IPO13, IPO4, IPO5, IPO7, IPO8, IPO9, IPPK, IQANK1, IQCB1, IQCC,
IQCE, IQCH, IQCK, IQCN, IQGAP1, IQGAP2, IQGAP3, IQSEC1, IQSEC3, IQUB, IRAK1, IRAK1BP1, IRAK4, IREB2, IRF1, IRF2, IRF2BP1, IRF2BP2, IRF2BPL, IRF3, IRF5, IRF9, IRGQ, IRS1, IRX3,
ISCA2, ISCU, ISG15, ISG20, ISG20L2, ISL2, ISLR2, ISM1, ISM2, ISOC2, IST1, ISX, ISY1, ISYNA1, ITCH, ITFG1, ITFG2, ITGA1, ITGA10, ITGA2B, ITGA3, ITGA6, ITGA7, ITGAE, ITGAL,
ITGAV, ITGB1, ITGB1BP1, ITGB2, ITGB3, ITGB3BP, ITGB4, ITGB5, ITGB7, ITGB8, ITIH1, ITIH2, ITIH3, ITIH4, ITK, ITM2C, ITPA, ITPK1, ITPKA, ITPKC, ITPR1, ITPR2, ITPR3, ITPRIPL2, ITSN1,
ITSN2, IVD, IVNS1ABP, IWS1, IYD, IZUMO4, JADE1, JADE2, JADE3, JAG1, JAG2, JAGN1, JAK2, JAK3, JAKMIP1, JAM3, JARID2, JDP2, JKAMP, JMJD1C, JMJD4, JMJD6, JMJD7, JMY, JOSD1,
JOSD2, JPT1, JPT2, JRK, JRKL, JSRP1, JTB, JUN, JUNB, JUND, JUP, KALRN, KANK1, KANK2, KANK3, KANK4, KANSL1, KANSL1L, KANSL2, KANSL3, KANTR, KARS1, KAT14, KAT2A, KAT2B,
KAT5, KAT6A, KAT6B, KAT7, KAT8, KATNA1, KATNAL1, KATNAL2, KATNB1, KATNBL1, KATNIP, KAZALD1, KAZN, KBTBD2, KBTBD3, KBTBD4, KBTBD6, KBTBD7, KBTBD8, KCNAB2, KCNB1, KCNC1, KCNC3, KCNG3, KCNH1,
KCNH3, KCNH4, KCNH6, KCNIP2, KCNJ11, KCNJ9, KCNK12, KCNK3, KCNK5, KCNK7, KCNMB3, KCNMB4, KCNN2, KCNN3, KCNQ2, KCNS2, KCTD10, KCTD11, KCTD12, KCTD13, KCTD14, KCTD15, KCTD16, KCTD17, KCTD18,
KCTD19, KCTD2, KCTD20, KCTD21, KCTD3, KCTD5, KCTD6, KCTD7, KCTD8, KCTD9, KDELR1, KDELR2, KDF1, KDM1A, KDM1B, KDM2A, KDM2B, KDM3A, KDM3B, KDM4A, KDM4B, KDM4C, KDM4D, KDM5A, KDM5B,
KDM5C, KDM5D, KDM6A, KDM6B, KDM7A, KDM8, KDSR, KEAP1, KGD4, KHDC4, KHDRBS3, KHK, KHNYN, KHSRP, KIAA0232, KIAA0319, KIAA0319L, KIAA0513, KIAA0586, KIAA0753, KIAA0825, KIAA1143, KIAA1191, KIAA1217, KIAA1328,
KIAA1549, KIAA1586, KIAA1614, KIAA1671, KIAA1958, KIAA2013, KICS2, KIDINS220, KIF11, KIF12, KIF13A, KIF13B, KIF14, KIF15, KIF16B, KIF17, KIF18A, KIF18B, KIF1B, KIF1C, KIF20A, KIF20B, KIF21A, KIF21B, KIF22,
KIF23, KIF27, KIF2A, KIF2C, KIF3A, KIF3B, KIF3C, KIF4A, KIF5A, KIF6, KIF9, KIFAP3, KIFBP, KIFC1, KIFC2, KIFC3, KIN, KIRREL2, KISS1R, KIZ, KLB, KLC1, KLC2, KLC3, KLC4,
KLF10, KLF11, KLF13, KLF15, KLF16, KLF2, KLF3, KLF5, KLF6, KLHDC10, KLHDC2, KLHDC3, KLHDC4, KLHDC7A, KLHDC8A, KLHDC8B, KLHDC9, KLHL11, KLHL12, KLHL17, KLHL18, KLHL2, KLHL20, KLHL21, KLHL22,
KLHL23, KLHL24, KLHL25, KLHL26, KLHL27, KLHL28, KLHL32, KLHL36, KLHL38, KLHL41, KLHL5, KLHL7, KLHL8, KLHL9, KLK2, KLK6, KLKB1, KLLN, KLRG1, KMO, KMT2A, KMT2B, KMT2C, KMT2D, KMT2E,
KMT5A, KMT5B, KMT5C, KNG1, KNL1, KNOP1, KNSTRN, KNTC1, KPNA1, KPNA2, KPNA3, KPNA4, KPNA6, KPNA7, KPNB1, KPTN, KRABD2, KRABD3, KRABD4, KRABD5, KRAS, KRCC1, KREMEN1, KRI1, KRIT1,
KRR1, KRT10, KRT10-AS1, KRT18, KRT19, KRT23, KRT7, KRT8, KRT80, KRTAP5-5, KRTAP5-7, KRTCAP2, KRTDAP, KSR1, KTI12, KTN1, KXD1, KYAT1, KYAT3, KYNU, L2HGDH, L3HYPDH, L3MBTL1, L3MBTL2, L3MBTL3,
LACC1, LACTB, LACTB2, LACTBL1, LAD1, LAMA5, LAMB1, LAMB2, LAMC1, LAMP1, LAMP2, LAMP3, LAMTOR1, LAMTOR2, LAMTOR3, LAMTOR4, LAMTOR5, LANCL1, LANCL2, LAP3, LAPTM4A, LAPTM4B, LARGE1, LARGE2, LARP1,
LARP1B, LARP4, LARP4B, LARP7, LARS1, LARS2, LAS1L, LASP1, LAT2, LATS1, LATS2, LBHD1, LBP, LBR, LBX1, LBX2, LCA5, LCA5L, LCK, LCLAT1, LCMT1, LCN10, LCN15, LCN2, LCN8,
LCNL1, LCORL, LCTL, LDAF1, LDAH, LDB1, LDHA, LDHD, LDLR, LDLRAD1, LDLRAD4, LDLRAP1, LEAP2, LEF1, LEKR1, LEMD2, LEMD3, LENG1, LENG8, LEO1, LEPR, LEPROT, LEPROTL1, LETM1, LETM2,
LETMD1, LFNG, LGALS1, LGALS3BP, LGALS8, LGALSL, LGI3, LGI4, LGMN, LGR4, LGR5, LGR6, LHFPL4, LHFPL5, LHPP, LHX3, LHX6, LIAS, LIAT1, LIFR, LIG1, LIG3, LIG4, LILRB3, LIM2,
LIMA1, LIMCH1, LIMD1, LIMD2, LIME1, LIMK1, LIMK2, LIMS1, LIMS2, LIN28B, LIN37, LIN52, LIN54, LIN7B, LIN7C, LIN9, LINC02961, LINS1, LIPC, LIPH, LIPT2, LITAF, LITAFD, LIX1L, LLGL1,
LLGL2, LLPH, LMAN1, LMAN1L, LMAN2, LMBR1, LMBR1L, LMBRD1, LMBRD2, LMCD1, LMF1, LMF2, LMLN, LMNA, LMNB1, LMNB2, LMNTD2, LMO2, LMO4, LMO7, LMOD1, LMTK2, LMTK3, LNP1, LNPEP,
LNPK, LOC102724159, LOC102724594, LOC441493, LOC645967, LOC730098, LONP1, LONP2, LONRF1, LONRF3, LOX, LOXL3, LPAR6, LPCAT1, LPCAT2, LPCAT3, LPCAT4, LPGAT1, LPIN1, LPIN2, LPIN3, LPP, LPXN, LRATD2, LRBA,
LRCH1, LRCH3, LRCH4, LRFN3, LRG1, LRGUK, LRIF1, LRIG1, LRIG2, LRIG3, LRMDA, LRP1, LRP10, LRP11, LRP12, LRP1B, LRP2BP, LRP3, LRP4, LRP5, LRP5L, LRP6, LRPAP1, LRPPRC, LRR1,
LRRC1, LRRC14, LRRC23, LRRC27, LRRC28, LRRC3, LRRC34, LRRC36, LRRC37A3, LRRC37B, LRRC40, LRRC41, LRRC42, LRRC43, LRRC46, LRRC47, LRRC49, LRRC56, LRRC57, LRRC58, LRRC59, LRRC61, LRRC70, LRRC71, LRRC74B,
LRRC75B, LRRC8A, LRRC8B, LRRC8C, LRRC8D, LRRC8E, LRRD1, LRRFIP1, LRRFIP2, LRRIQ1, LRRIQ3, LRRTM3, LRSAM1, LRTOMT, LRWD1, LSAMP, LSG1, LSM1, LSM11, LSM12, LSM14A, LSM14B, LSM2, LSM4, LSM5,
LSM6, LSM7, LSM8, LSR, LSS, LTA4H, LTAP1, LTB4R2, LTBP1, LTBP2, LTBP3, LTBP4, LTBR, LTN1, LTO1, LTV1, LUC7L, LUC7L2, LUC7L3, LURAP1L, LUZP1, LY6G5C, LYAR, LYL1, LYNX1,
LYPD5, LYPLA1, LYPLA2, LYPLAL1, LYRM2, LYRM4, LYRM7, LYRM9, LYSET, LYSMD1, LYSMD3, LYSMD4, LYST, LYVE1, LYZ, LZIC, LZTFL1, LZTR1, LZTS1, LZTS2, LZTS3, M6PR, MAB21L3, MAB21L4, MACF1,
MACIR, MACO1, MACROD1, MACROD2, MACROH2A1, MACROH2A2, MAD1L1, MAD2L1, MAD2L1BP, MAD2L2, MADCAM1, MADD, MAEA, MAF, MAF1, MAFA, MAFB, MAFF, MAFG, MAFK, MAG, MAGED1, MAGED2, MAGEE1, MAGEF1,
MAGEH1, MAGI1, MAGI3, MAGOH, MAGOHB, MAGT1, MAIP1, MAK, MAK16, MAL2, MALSU1, MALT1, MAMDC2, MAML1, MAML2, MAML3, MAN1A1, MAN1A2, MAN1B1, MAN2A1, MAN2A2, MAN2B1, MAN2B2, MAN2C1, MANBA,
MANBAL, MANEAL, MANSC1, MAOA, MAOB, MAP1A, MAP1LC3B, MAP1S, MAP2, MAP2K1, MAP2K2, MAP2K3, MAP2K4, MAP2K5, MAP2K6, MAP2K7, MAP3K1, MAP3K10, MAP3K11, MAP3K12, MAP3K13, MAP3K14, MAP3K19, MAP3K2, MAP3K20,
MAP3K3, MAP3K4, MAP3K5, MAP3K6, MAP3K7, MAP3K8, MAP3K9, MAP4, MAP4K1, MAP4K2, MAP4K3, MAP4K4, MAP4K5, MAP7D1, MAPK1, MAPK11, MAPK12, MAPK13, MAPK14, MAPK1IP1L, MAPK3, MAPK6, MAPK7, MAPK8, MAPK8IP1,
MAPK8IP2, MAPK8IP3, MAPK9, MAPKAP1, MAPKAPK2, MAPKAPK3, MAPKAPK5, MAPKBP1, MAPRE2, MAPT, MARCHF10, MARCHF2, MARCHF3, MARCHF4, MARCHF5, MARCHF6, MARCHF7, MARCHF8, MARCHF9, MARCKS, MARCKSL1, MARF1, MARK2, MARK3, MARK4,
MARS1, MARS2, MARVELD2, MASP1, MASP2, MAST1, MAST2, MAST3, MAST4, MASTL, MAT1A, MAT2A, MAT2B, MATCAP1, MATCAP2, MATK, MATR3, MAU2, MAX, MAZ, MB, MBD1, MBD2, MBD3, MBD4,
MBD5, MBD6, MBIP, MBL2, MBLAC1, MBLAC2, MBNL1, MBNL2, MBNL3, MBOAT4, MBOAT7, MBP, MBTD1, MBTPS1, MBTPS2, MC3R, MC5R, MCAM, MCAT, MCC, MCCC1, MCCC2, MCF2L, MCFD2, MCHR1,
MCL1, MCM10, MCM2, MCM3, MCM3AP, MCM4, MCM5, MCM6, MCM7, MCM8, MCM9, MCMBP, MCOLN1, MCPH1, MCRIP1, MCRIP2, MCRS1, MCTS1, MCU, MCUB, MCUR1, MDC1, MDH1, MDH1B, MDH2,
MDK, MDM2, MDM4, MDN1, MDP1, MDS2, ME2, MEA1, MEAF6, MEAK7, MECP2, MECR, MED1, MED10, MED11, MED12, MED12L, MED13, MED13L, MED14, MED15, MED17, MED18, MED19, MED20,
MED21, MED22, MED23, MED24, MED25, MED26, MED27, MED28, MED29, MED30, MED31, MED4, MED6, MED7, MED9, MEF2A, MEF2B, MEF2D, MEGF10, MEGF8, MEGF9, MEI1, MEIG1, MEIOB, MEIS1,
MEIS2, MELK, MELTF, MEMO1, MEP1A, MEPCE, MERTK, MESD, MEST, MET, METAP1, METAP1D, METAP2, METRN, METRNL, METTL1, METTL13, METTL14, METTL15, METTL16, METTL17, METTL18, METTL21A, METTL22, METTL23,
METTL25, METTL25B, METTL26, METTL27, METTL2A, METTL2B, METTL3, METTL4, METTL5, METTL6, METTL8, METTL9, MEX3A, MEX3B, MEX3D, MFAP1, MFAP3, MFAP3L, MFF, MFGE8, MFN1, MFN2, MFNG, MFRP, MFSD1,
MFSD11, MFSD12, MFSD2A, MFSD6, MFSD8, MGA, MGAT1, MGAT4A, MGAT4B, MGAT5, MGAT5B, MGME1, MGMT, MGRN1, MGST1, MGST2, MGST3, MIA2, MIA3, MIB1, MIB2, MICAL2, MICAL3, MICALL1, MICB,
MICOS10, MICOS10-NBL1, MICOS13, MICU1, MICU2, MID1IP1, MIDEAS, MIDN, MIEF1, MIEF2, MIEN1, MIER1, MIER2, MIER3, MIF, MIF4GD, MIGA1, MIGA2, MIIP, MIMS1, MIMS2, MINDY1, MINDY2, MINDY3, MINPP1,
MIOS, MIPEP, MIPOL1, MIR1915HG, MIR9-1HG, MIS12, MIS18A, MIS18BP1, MISFA, MISO1, MISP3, MITD1, MIX23, MIXL1, MKI67, MKKS, MKLN1, MKNK1, MKNK2, MKRN1, MKRN2, MKRN3, MKS1, MLEC, MLF1,
MLF2, MLH1, MLH3, MLIP, MLKL, MLLT1, MLLT10, MLLT3, MLLT6, MLPH, MLST8, MLX, MLXIP, MLXIPL, MLYCD, MMAB, MMACHC, MMADHC, MMD, MMP11, MMP14, MMP15, MMP17, MMP19, MMP20,
MMP23B, MMRN2, MMS19, MMS22L, MMUT, MNAT1, MND1, MNMIP1, MNS1, MNT, MNX1, MOAP1, MOB1A, MOB1B, MOB3A, MOB3B, MOB3C, MOB4, MOCOS, MOCS1, MOCS2, MOCS3, MOGAT1, MOGAT2, MOGAT3,
MOGS, MOK, MON1A, MON1B, MON2, MORC2, MORC3, MORC4, MORF4L1, MORF4L2, MORN1, MORN2, MORN3, MORN4, MORN5, MOSMO, MOSPD1, MOSPD2, MOSPD3, MOV10, MOV10L1, MPC1, MPC2, MPDZ, MPG,
MPHOSPH8, MPHOSPH9, MPI, MPIG6B, MPLKIP, MPND, MPP1, MPPE1, MPPED2, MPRIP, MPST, MPV17, MPV17L, MPV17L2, MPZ, MPZL1, MRAS, MRC2, MRE11, MREG, MRFAP1, MRFAP1L1, MRGBP, MRGPRX4, MRI1,
MRM1, MRM2, MRM3, MRNIP, MRO, MROH1, MROH8, MRPL1, MRPL10, MRPL11, MRPL12, MRPL13, MRPL15, MRPL16, MRPL17, MRPL18, MRPL19, MRPL2, MRPL20, MRPL21, MRPL24, MRPL27, MRPL28, MRPL3, MRPL30,
MRPL32, MRPL33, MRPL34, MRPL35, MRPL36, MRPL37, MRPL38, MRPL39, MRPL4, MRPL40, MRPL41, MRPL42, MRPL43, MRPL44, MRPL45, MRPL46, MRPL47, MRPL49, MRPL50, MRPL51, MRPL52, MRPL53, MRPL54, MRPL55, MRPL57,
MRPL58, MRPL9, MRPS10, MRPS12, MRPS14, MRPS15, MRPS16, MRPS17, MRPS18A, MRPS18B, MRPS18C, MRPS2, MRPS21, MRPS22, MRPS23, MRPS24, MRPS25, MRPS26, MRPS27, MRPS28, MRPS30, MRPS31, MRPS33, MRPS34, MRPS35,
MRPS5, MRPS6, MRPS7, MRPS9, MRRF, MRS2, MRTFA, MRTFB, MRTO4, MSANTD3, MSH2, MSH3, MSH5, MSH6, MSI2, MSL1, MSL2, MSL3, MSLN, MSMO1, MSMP, MSRA, MSRB1, MSRB2, MST1,
MST1R, MSTO1, MSX1, MT1A, MT1E, MT1F, MT1G, MT1X, MT2A, MTA1, MTA2, MTA3, MTAP, MTARC1, MTARC2, MTBP, MTCH1, MTCH2, MTCL1, MTCL2, MTCP1, MTDH, MTERF1, MTERF2, MTERF3,
MTERF4, MTF1, MTF2, MTFMT, MTFP1, MTFR1, MTFR1L, MTFR2, MTG1, MTG2, MTHFD1, MTHFD1L, MTHFD2, MTHFD2L, MTHFR, MTHFS, MTIF2, MTIF3, MTLN, MTMR10, MTMR11, MTMR12, MTMR14, MTMR2, MTMR3

Transcription factor: SAP130 (Sin3A associated protein 130)
